Disease: Language Delay
Species: Homo sapiens
Database: DisGeNET, all sources
UMLS: C0023012
Class: Finding

Score 0.3 or more (11):
DPYD, ERF, GRIN2A, KCNA2, PTEN, NRXN1, SETBP1, CNTNAP2, BCL11A, SHANK3, FOXP2
